Organism: Homo sapiens
Source: TFLink, small- and large-scale evidence (part 2 of 3)

Targets, continued:
GRIK4, GRIN1, GRIN2A, GRIN2D, GRIN3B, GRINA, GRIPAP1, GRK2, GRK3, GRK4, GRK5, GRK6, GRM1, GRM2, GRM8, GRN, GRPEL2, GRSF1, GSDMA, GSDMC, GSDMD, GSE1, GSK3A, GSK3B, GSKIP,
GSN, GSPT1, GSPT2, GSR, GSS, GSTA4, GSTCD, GSTK1, GSTM3, GSTM4, GSTO1, GSTO2, GSTP1, GSTZ1, GSX1, GTF2A1, GTF2A2, GTF2B, GTF2E2, GTF2F1, GTF2F2, GTF2H1, GTF2H2C, GTF2H3, GTF2H4,
GTF2H5, GTF2I, GTF2IRD1, GTF2IRD2, GTF2IRD2B, GTF3A, GTF3C1, GTF3C2, GTF3C3, GTF3C4, GTF3C5, GTF3C6, GTPBP1, GTPBP10, GTPBP2, GTPBP3, GTPBP4, GTPBP6, GTPBP8, GTSE1, GTSF1, GUCD1, GUCY1A2, GUF1, GUK1,
GUSB, GVQW3, GXYLT1, GXYLT2, GYG1, GYPA, GYPB, GYPE, GYS1, GZF1, H1-10, H1-2, H1-4, H2AC11, H2AC12, H2AC20, H2AC21, H2AC25, H2AC4, H2AC6, H2AC7, H2AJ, H2AX, H2AZ1, H2AZ2,
H2BC11, H2BC12, H2BC13, H2BC15, H2BC17, H2BC18, H2BC21, H2BC26, H2BC4, H2BC5, H2BC9, H3-3A, H3C1, H4C1, H6PD, HAAO, HABP4, HACD1, HACD2, HACD3, HACE1, HACL1, HACL2, HADHA, HADHB,
HAGH, HAGHL, HAP1, HAPLN2, HAPSTR1, HARBI1, HARS1, HARS2, HASPIN, HAUS1, HAUS3, HAUS4, HAUS5, HAUS6, HAUS7, HAUS8, HAX1, HBA1, HBE1, HBG2, HBM, HBP1, HBQ1, HBS1L, HCCS,
HCFC1, HCFC1R1, HCFC2, HCN3, HDAC1, HDAC10, HDAC11, HDAC2, HDAC3, HDAC4, HDAC5, HDAC6, HDAC7, HDAC8, HDDC2, HDDC3, HDGF, HDHD2, HDHD3, HDIP1, HDLBP, HEATR3, HEATR5A, HEATR5B, HEATR6,
HEBP2, HECA, HECTD1, HECTD2, HECTD3, HECTD4, HELLS, HELQ, HELZ, HEMGN, HEMK1, HEMK2, HEPH, HERC1, HERC3, HERC4, HERC5, HERPUD2, HES1, HES4, HES6, HESX1, HEXA, HEXB, HEXD,
HEXIM1, HEXIM2, HEY1, HGD, HGH1, HGS, HGSNAT, HHATL, HHEX, HHIP, HIBADH, HIBCH, HIC1, HID1, HIF1A, HIF1AN, HIF3A, HIKESHI, HILPDA, HINFP, HINT1, HINT2, HINT3, HIP1, HIPK1,
HIPK3, HIRA, HIRIP3, HIVEP1, HIVEP3, HJURP, HK1, HLA-DMA, HLCS, HLF, HLTF, HM13, HMBOX1, HMBS, HMCES, HMCN1, HMCN2, HMG20A, HMG20B, HMGA1, HMGB1, HMGB2, HMGCL, HMGN1, HMGN2,
HMGN3, HMGN4, HMGXB3, HMGXB4, HMMR, HMOX2, HMX3, HNRNPA0, HNRNPA1, HNRNPA2B1, HNRNPA3, HNRNPAB, HNRNPC, HNRNPD, HNRNPDL, HNRNPF, HNRNPH1, HNRNPH2, HNRNPH3, HNRNPK, HNRNPL, HNRNPLL, HNRNPM, HNRNPR, HNRNPU,
HNRNPUL1, HNRNPUL2, HNRNPUL2-BSCL2, HOMER1, HOMER2, HOMER3, HOMEZ, HOOK1, HOOK2, HOOK3, HOXB2, HOXB3, HOXB9, HOXC10, HOXC13, HOXC5, HOXC9, HOXD1, HOXD3, HP1BP3, HPCAL1, HPF1, HPN, HPS1, HPS3,
HPS4, HPS5, HPS6, HR, HRAS, HRH3, HROB, HS1BP3, HS2ST1, HS3ST2, HS3ST3B1, HSBP1, HSCB, HSD11B1L, HSD11B2, HSD17B10, HSD17B11, HSD17B12, HSD17B4, HSD17B6, HSD17B8, HSDL1, HSDL2, HSF1, HSF2,
HSF2BP, HSF4, HSP90AA1, HSP90AB1, HSP90B1, HSPA14, HSPA1A, HSPA1B, HSPA1L, HSPA4, HSPA4L, HSPA5, HSPA6, HSPA8, HSPA9, HSPB1, HSPB9, HSPBAP1, HSPBP1, HSPD1, HSPE1, HSPE1-MOB4, HSPG2, HSPH1, HTATIP2,
HTATSF1, HTD2, HTR1A, HTR3A, HTR5A, HTR7, HTRA2, HTT, HUS1, HUWE1, HYAL2, HYAL3, HYCC2, HYLS1, HYOU1, IARS1, IARS2, IBA57, IBTK, ICAM1, ICAM2, ICAM5, ICE1, ICE2, ICMT,
ID1, ID2, ID3, IDE, IDH1, IDH3A, IDH3B, IDH3G, IDI1, IDNK, IDS, IER2, IER3, IER5, IER5L, IFFO2, IFI16, IFI27, IFI27L1, IFIH1, IFIT3, IFIT5, IFITM2, IFITM3, IFNAR1,
IFNGR1, IFRD1, IFRD2, IFT122, IFT140, IFT172, IFT20, IFT22, IFT25, IFT27, IFT38, IFT46, IFT52, IFT54, IFT56, IFT70A, IFT74, IFT80, IFT88, IFTAP, IGF1R, IGF2BP1, IGF2BP2, IGF2BP3, IGF2R,
IGFALS, IGFL4, IGFLR1, IGHMBP2, IGLV1-47, IGLV6-57, IGSF11, IGSF23, IK, IKBIP, IKBKE, IKBKG, IKZF2, IKZF3, IKZF4, IKZF5, IL10RB, IL11, IL12A, IL13RA1, IL15RA, IL17RB, IL17RD, IL18R1, IL18RAP,
IL1R1, IL1RN, IL2RB, IL32, IL40, IL4I1, IL5, IL5RA, IL6R, IL6ST, ILDR2, ILF2, ILF3, ILK, ILKAP, ILRUN, IMMP2L, IMMT, IMP4, IMPA1, IMPA2, IMPACT, IMPDH1, IMPDH2, IMPG1,
INAFM1, INAFM2, INCA1, INCENP, ING1, ING2, ING3, ING4, ING5, INHA, INHBE, INIP, INKA1, INKA2, INO80, INO80B, INO80B-WBP1, INO80C, INO80D, INO80E, INPP1, INPP4A, INPP5A, INPP5B, INPP5D,
INPP5E, INPP5F, INPP5K, INPPL1, INSIG1, INSIG2, INSR, INTS1, INTS10, INTS11, INTS12, INTS13, INTS14, INTS15, INTS2, INTS3, INTS4, INTS5, INTS6, INTS7, INTS9, IP6K1, IP6K2, IPMK, IPO11,
IPO13, IPO4, IPO5, IPO7, IPO8, IPO9, IPPK, IQANK1, IQCB1, IQCC, IQCE, IQCH, IQCK, IQCN, IQGAP2, IQSEC1, IQUB, IRAK1, IRAK2, IRAK4, IREB2, IRF1, IRF2, IRF2BP1, IRF2BP2,
IRF2BPL, IRF3, IRF9, IRGQ, IRS1, IRS2, IRX3, IRX4, IRX5, ISCA1, ISCA2, ISCU, ISG15, ISG20, ISLR2, ISOC1, ISOC2, IST1, ISY1, ISYNA1, ITCH, ITFG1, ITFG2, ITGA2, ITGA3,
ITGA7, ITGAE, ITGAV, ITGB1, ITGB1BP1, ITGB3, ITGB3BP, ITGB4, ITGB5, ITIH4, ITM2C, ITPA, ITPK1, ITPKA, ITPKC, ITPR1, ITPR3, ITPRID2, ITPRIP, ITPRIPL2, ITSN2, IVNS1ABP, IWS1, IZUMO1, IZUMO4,
JADE1, JADE2, JADE3, JAG1, JAG2, JAGN1, JAK1, JAK2, JAK3, JAM3, JAML, JARID2, JDP2, JKAMP, JMJD1C, JMJD4, JMJD6, JMJD7, JMJD8, JMY, JOSD1, JOSD2, JPT1, JPT2, JRK,
JRKL, JSRP1, JTB, JUN, JUNB, JUND, JUP, KANK1, KANK2, KANK4, KANSL1, KANSL1L, KANSL3, KANTR, KARS1, KASH5, KAT14, KAT2A, KAT2B, KAT5, KAT6A, KAT6B, KAT7, KAT8, KATNA1,
KATNAL1, KATNAL2, KATNB1, KATNBL1, KATNIP, KAZALD1, KBTBD2, KBTBD3, KBTBD4, KBTBD6, KBTBD7, KBTBD8, KCMF1, KCNAB1, KCNAB2, KCNB1, KCNC1, KCNC3, KCND2, KCNG3, KCNH1, KCNH2, KCNH6, KCNH7, KCNIP2,
KCNJ10, KCNJ11, KCNJ4, KCNJ6, KCNK1, KCNK12, KCNK5, KCNQ2, KCNQ4, KCNS2, KCNT1, KCP, KCTD10, KCTD11, KCTD12, KCTD13, KCTD15, KCTD16, KCTD18, KCTD19, KCTD2, KCTD20, KCTD3, KCTD5, KCTD6,
KCTD8, KCTD9, KDELR1, KDELR2, KDELR3, KDF1, KDM1A, KDM1B, KDM2A, KDM2B, KDM3A, KDM3B, KDM4A, KDM4B, KDM4C, KDM4D, KDM5A, KDM5B, KDM5C, KDM6A, KDM6B, KDM7A, KDM8, KDSR, KEAP1,
KEL, KGD4, KHDRBS1, KHDRBS3, KHK, KHNYN, KHSRP, KIAA0232, KIAA0319, KIAA0319L, KIAA0513, KIAA0586, KIAA0753, KIAA0930, KIAA1143, KIAA1328, KIAA1549, KIAA1586, KIAA1671, KIAA1958, KIAA2013, KICS2, KIDINS220, KIF11, KIF13A,
KIF13B, KIF14, KIF15, KIF16B, KIF18A, KIF18B, KIF1B, KIF1C, KIF20A, KIF20B, KIF21A, KIF22, KIF23, KIF26A, KIF27, KIF2A, KIF2C, KIF3A, KIF4A, KIF5B, KIF5C, KIF6, KIF9, KIFAP3, KIFBP,
KIFC1, KIFC2, KIFC3, KIN, KIRREL2, KIRREL3, KITLG, KLC1, KLC2, KLF1, KLF10, KLF11, KLF13, KLF16, KLF3, KLF4, KLF5, KLF6, KLF7, KLHDC10, KLHDC2, KLHDC3, KLHDC4, KLHDC8B, KLHDC9,
KLHL11, KLHL12, KLHL13, KLHL17, KLHL18, KLHL2, KLHL20, KLHL21, KLHL22, KLHL23, KLHL26, KLHL27, KLHL28, KLHL29, KLHL32, KLHL36, KLHL42, KLHL5, KLHL6, KLHL7, KLHL8, KLK13, KLK2, KLLN, KLRG1,
KMT2A, KMT2B, KMT2C, KMT2D, KMT2E, KMT5A, KMT5B, KMT5C, KNL1, KNOP1, KNSTRN, KNTC1, KPNA1, KPNA2, KPNA3, KPNA4, KPNA5, KPNB1, KPTN, KRABD2, KRABD3, KRABD4, KRAS, KRCC1, KREMEN2,
KRI1, KRIT1, KRR1, KRT10, KRT10-AS1, KRT18, KRT19, KRT75, KRT8, KRT80, KRTAP1-3, KRTAP12-1, KRTAP5-5, KRTCAP2, KRTDAP, KSR1, KTI12, KTN1, KXD1, KYAT1, KYAT3, L2HGDH, L3HYPDH, L3MBTL1, L3MBTL3,
L3MBTL4, LACC1, LACTB2, LAD1, LAMB1, LAMB2, LAMC1, LAMP1, LAMP2, LAMTOR1, LAMTOR2, LAMTOR3, LAMTOR4, LAMTOR5, LANCL1, LANCL2, LAP3, LAPTM4B, LARP1, LARP1B, LARP4, LARP4B, LARP7, LARS1, LARS2,
LAS1L, LASP1, LATS1, LATS2, LBH, LBHD1, LBR, LBX2, LCA5L, LCLAT1, LCMT2, LCOR, LCORL, LCP1, LCTL, LDAH, LDB1, LDHA, LDHB, LDHD, LDLR, LDLRAP1, LEF1, LEMD1, LEMD2,
LEMD3, LENG8, LEO1, LEPR, LEPROT, LEPROTL1, LETM1, LETMD1, LFNG, LGALS1, LGALS12, LGALS3BP, LGI4, LGMN, LGR4, LGR6, LHFPL1, LHFPL4, LHFPL5, LHPP, LHX3, LHX6, LIAT1, LIFR, LIG1,
LIG3, LIG4, LIM2, LIMD1, LIMD2, LIMK1, LIMK2, LIMS1, LIN28A, LIN37, LIN52, LIN54, LIN7C, LIN9, LINC02693, LINGO1, LINS1, LIPA, LIPT1, LIPT2, LITAF, LLGL1, LLGL2, LMAN1, LMAN2,
LMBR1, LMBRD1, LMBRD2, LMCD1, LMF1, LMF2, LMLN, LMNA, LMNB1, LMNB2, LMNTD2, LMO2, LMO4, LMO7, LMTK1, LMTK2, LMTK3, LNPEP, LNPK, LNX2, LOC112694756, LOC402624, LOC441493, LOC645967, LONP1,
LONP2, LONRF1, LONRF3, LOXL1, LOXL3, LPCAT2, LPCAT3, LPGAT1, LPIN1, LPIN2, LPXN, LRAT, LRATD1, LRATD2, LRBA, LRCH3, LRCH4, LRFN3, LRFN4, LRG1, LRIF1, LRP1, LRP12, LRP2BP, LRP3,
LRP5, LRP5L, LRP6, LRP8, LRPAP1, LRPPRC, LRR1, LRRC14, LRRC2, LRRC20, LRRC23, LRRC24, LRRC27, LRRC28, LRRC36, LRRC37A3, LRRC37B, LRRC40, LRRC41, LRRC42, LRRC46, LRRC47, LRRC49, LRRC56, LRRC58,
LRRC59, LRRC61, LRRC63, LRRC75B, LRRC8A, LRRC8C, LRRC8D, LRRC8E, LRRCC1, LRRFIP1, LRRFIP2, LRRIQ3, LRRN4, LRSAM1, LRWD1, LSG1, LSM1, LSM10, LSM11, LSM12, LSM14A, LSM14B, LSM2, LSM4, LSM5,
LSM7, LSM8, LSR, LSS, LTA4H, LTAP1, LTB4R2, LTBP1, LTBP3, LTBP4, LTN1, LTO1, LTV1, LUC7L, LUC7L2, LUC7L3, LUZP1, LY6K, LYAR, LYL1, LYN, LYNX1, LYPLA1, LYPLA2, LYPLAL1,
LYRM2, LYRM4, LYSET, LYSMD1, LYSMD2, LYSMD3, LYSMD4, LYZ, LZIC, LZTR1, LZTS2, M6PR, MACC1, MACF1, MACIR, MACO1, MACROD1, MACROH2A1, MAD1L1, MAD2L1, MAD2L1BP, MAD2L2, MADCAM1, MADD, MAEA,
MAEL, MAF1, MAFA, MAFF, MAFG, MAFK, MAG, MAGEA12, MAGEB1, MAGED2, MAGI1, MAGI3, MAGIX, MAGOH, MAGOHB, MAGT1, MAIP1, MAJIN, MAK16, MALSU1, MALT1, MAMDC4, MAML1, MAML2, MAML3,
MAN1A1, MAN1A2, MAN1B1, MAN2A1, MAN2A2, MAN2B1, MAN2B2, MAN2C1, MANBAL, MANEA, MANEAL, MANF, MANSC1, MAOA, MAP1A, MAP1LC3B, MAP1LC3B2, MAP1S, MAP2K1, MAP2K2, MAP2K3, MAP2K4, MAP2K5, MAP2K7, MAP3K10,
MAP3K11, MAP3K12, MAP3K13, MAP3K14, MAP3K15, MAP3K2, MAP3K3, MAP3K4, MAP3K5, MAP3K7, MAP3K9, MAP4, MAP4K1, MAP4K2, MAP4K3, MAP4K4, MAP4K5, MAPDA, MAPK1, MAPK11, MAPK14, MAPK1IP1L, MAPK3, MAPK6, MAPK7,
MAPK8, MAPK8IP1, MAPK8IP2, MAPK8IP3, MAPK9, MAPKAP1, MAPKAPK3, MAPKAPK5, MAPKBP1, MAPRE1, MAPRE2, MAPRE3, MAPT, MARCHF10, MARCHF2, MARCHF3, MARCHF4, MARCHF5, MARCHF6, MARCHF7, MARCHF8, MARCHF9, MARCKSL1, MARF1, MARK1,
MARK3, MARK4, MARS1, MARS2, MARVELD1, MARVELD2, MARVELD3, MASP1, MASP2, MAST1, MAST2, MASTL, MAT1A, MAT2A, MAT2B, MATCAP1, MATCAP2, MATK, MATN1, MATR3, MAVS, MAX, MAZ, MBD1, MBD2,
MBD3, MBD3L1, MBD4, MBD5, MBD6, MBIP, MBLAC2, MBNL1, MBNL3, MBOAT1, MBOAT7, MBTD1, MBTPS1, MBTPS2, MC3R, MC5R, MCAM, MCAT, MCC, MCCC1, MCCC2, MCEE, MCF2L, MCF2L2, MCFD2,
MCIDAS, MCL1, MCM2, MCM3AP, MCM4, MCM5, MCM7, MCM8, MCM9, MCMBP, MCOLN1, MCOLN3, MCPH1, MCRIP1, MCRIP2, MCRS1, MCTP1, MCTS1, MCU, MCUR1, MDC1, MDGA1, MDH1, MDH1B, MDH2,
MDK, MDM2, MDM4, MDN1, MDP1, ME1, MEA1, MEAF6, MECOM, MECP2, MECR, MED1, MED10, MED11, MED13L, MED14, MED15, MED16, MED17, MED18, MED19, MED20, MED21, MED22, MED23,
MED25, MED26, MED27, MED28, MED29, MED4, MED6, MED8, MED9, MEF2A, MEF2B, MEF2C, MEF2D, MEGF6, MEGF8, MEGF9, MEIG1, MEIOB, MEIS2, MELK, MELTF, MEMO1, MEN1, MEPCE, MESD,
MET, METAP1, METAP1D, METAP2, METRNL, METTL1, METTL13, METTL14, METTL15, METTL16, METTL18, METTL21A, METTL22, METTL23, METTL25, METTL26, METTL2A, METTL2B, METTL3, METTL4, METTL5, METTL8, METTL9, MEX3A, MEX3C,
MEX3D, MFAP1, MFAP3, MFAP3L, MFF, MFGE8, MFHAS1, MFN1, MFN2, MFNG, MFSD1, MFSD11, MFSD12, MFSD6, MFSD8, MGA, MGAT1, MGAT2, MGAT4A, MGAT4B, MGAT5, MGAT5B, MGME1, MGRN1, MGST1,
MGST3, MIA3, MIB1, MIB2, MICAL1, MICAL2, MICAL3, MICALL2, MICB, MICOS13, MICU2, MICU3, MIDEAS, MIDN, MIEF1, MIEF2, MIEN1, MIER1, MIER2, MIER3, MIF4GD, MIGA1, MIGA2, MIIP, MIMS1,
MINDY2, MINK1, MINPP1, MIOS, MIPEP, MIPOL1, MIR9-1HG, MIS12, MIS18A, MIS18BP1, MISFA, MISO1, MISP3, MITD1, MITF, MIX23, MIXL1, MKI67, MKKS, MKLN1, MKNK1, MKNK2, MKRN1, MKRN2, MKRN3,
MKS1, MLEC, MLF2, MLH3, MLLT1, MLLT10, MLLT11, MLLT6, MLST8, MLX, MLXIP, MLXIPL, MLYCD, MMAB, MMACHC, MMADHC, MMD, MMP11, MMP15, MMP17, MMP24OS, MMP25, MMRN2, MMS19, MMS22L,
MNAT1, MND1, MNMIP1, MNS1, MNT, MOAP1, MOB1A, MOB1B, MOB3A, MOB3C, MOB4, MOCS2, MOGAT3, MOK, MON1A, MON1B, MON2, MORC1, MORC2, MORC3, MORF4L1, MORF4L2, MORN1, MORN5, MOSMO,
MOSPD2, MOV10L1, MPC2, MPDU1, MPDZ, MPG, MPHOSPH10, MPHOSPH6, MPHOSPH8, MPHOSPH9, MPI, MPLKIP, MPND, MPP1, MPPE1, MPRIP, MPV17, MPV17L2, MPZ, MPZL2, MPZL3, MR1, MRAS, MRFAP1, MRFAP1L1,
MRGBP, MRGPRG, MRI1, MRM1, MRM2, MRM3, MRNIP, MRO, MROH1, MROH5, MROH6, MROH8, MRPL1, MRPL10, MRPL11, MRPL12, MRPL13, MRPL14, MRPL15, MRPL16, MRPL17, MRPL18, MRPL19, MRPL20, MRPL21,
MRPL22, MRPL24, MRPL27, MRPL28, MRPL3, MRPL30, MRPL32, MRPL33, MRPL34, MRPL35, MRPL36, MRPL38, MRPL39, MRPL4, MRPL40, MRPL42, MRPL43, MRPL44, MRPL45, MRPL46, MRPL48, MRPL49, MRPL50, MRPL51, MRPL52,
MRPL53, MRPL54, MRPL55, MRPL57, MRPL58, MRPL9, MRPS10, MRPS11, MRPS12, MRPS15, MRPS16, MRPS17, MRPS18A, MRPS18B, MRPS18C, MRPS2, MRPS23, MRPS25, MRPS26, MRPS27, MRPS28, MRPS31, MRPS33, MRPS34, MRPS35,
MRPS5, MRPS6, MRPS7, MRRF, MRS2, MRTFA, MRTFB, MRTO4, MS4A13, MS4A6E, MSANTD2, MSANTD3, MSH2, MSH4, MSH5, MSH6, MSL1, MSL2, MSL3, MSLNL, MSMP, MSRB1, MSRB2, MST1, MST1R,
MSTO1, MSX1, MT1A, MT2A, MTA1, MTA2, MTA3, MTBP, MTCH1, MTCH2, MTCL1, MTCL2, MTCP1, MTDH, MTERF1, MTERF3, MTERF4, MTF2, MTFMT, MTFP1, MTFR1, MTFR1L, MTG1, MTG2, MTHFD1,
MTHFD1L, MTHFD2, MTHFD2L, MTHFR, MTHFS, MTHFSD, MTIF2, MTIF3, MTLN, MTM1, MTMR10, MTMR12, MTMR2, MTMR3, MTMR4, MTMR9, MTNAP1, MTO1, MTOR, MTPAP, MTPN, MTR, MTRES1, MTREX, MTRF1,
MTRF1L, MTRFR, MTRR, MTTP, MTURN, MTUS1, MTX1, MTX3, MUC1, MUS81, MUTYH, MVB12A, MVD, MVK, MX1, MXD1, MXD3, MXD4, MXI1, MXRA7, MXRA8, MYADM, MYB, MYBBP1A, MYBL2,
MYC, MYCBP, MYCBP2, MYCL, MYD88, MYG1, MYH10, MYH7B, MYH9, MYL11, MYL12A, MYL3, MYL4, MYL5, MYL6, MYL6B, MYL9, MYLIP, MYLK, MYNN, MYO15B, MYO18A, MYO19, MYO1B, MYO1C,
MYO1D, MYO3A, MYO5B, MYO9A, MYO9B, MYOM1, MYORG, MYPOP, MYRF, MYRIP, MYSM1, MYZAP, MZF1, MZT1, MZT2A, MZT2B, N4BP1, N4BP2, N4BP2L1, N4BP2L2, N4BP3, NAA10, NAA11, NAA15, NAA16,
NAA20, NAA25, NAA35, NAA38, NAA40, NAA50, NAA60, NAA80, NAAA, NAB1, NAB2, NABP1, NABP2, NACA, NACC1, NACC2, NADK, NADK2, NADSYN1, NAE1, NAGA, NAGK, NAGLU, NAGPA, NAGS,
NAIF1, NALF1, NAMPT, NANP, NANS, NAP1L1, NAP1L4, NAPA, NAPB, NAPEPLD, NAPG, NARF, NARS1, NARS2, NASP, NAT10, NAT14, NAT9, NATD1, NAV2, NBAS, NBEA, NBEAL1, NBL1, NBN,
NBPF1, NBPF11, NBPF12, NBPF15, NBPF3, NBPF9, NBR1, NCAM1, NCAM2, NCAN, NCAPD2, NCAPD3, NCAPG, NCAPG2, NCAPH, NCAPH2, NCBP1, NCBP2, NCBP2AS2, NCBP2L, NCBP3, NCDN, NCK1, NCK2, NCKAP1,
NCKAP5L, NCKIPSD, NCLN, NCOA1, NCOA2, NCOA3, NCOA4, NCOA5, NCOA6, NCOR1, NCOR2, NCR1, NCR3LG1, NCSTN, NDC1, NDC80, NDE1, NDEL1, NDFIP1, NDFIP2, NDOR1, NDRG1, NDRG2, NDRG3, NDST1,
NDST2, NDUFA10, NDUFA11, NDUFA12, NDUFA13, NDUFA2, NDUFA3, NDUFA5, NDUFA6, NDUFA7, NDUFA8, NDUFA9, NDUFAB1, NDUFAF1, NDUFAF3, NDUFAF4, NDUFAF5, NDUFAF6, NDUFAF8, NDUFB1, NDUFB10, NDUFB3, NDUFB4, NDUFB6, NDUFB7,
NDUFB8, NDUFB9, NDUFC1, NDUFC2, NDUFC2-KCTD14, NDUFS1, NDUFS2, NDUFS3, NDUFS4, NDUFS6, NDUFS7, NDUFS8, NDUFV1, NDUFV2, NDUFV3, NECAB2, NECAB3, NECAP1, NECAP2, NECTIN1, NECTIN2, NECTIN3, NECTIN4, NEDD1, NEDD4,
NEDD4L, NEDD8, NEDD8-MDP1, NEIL1, NEIL2, NEIL3, NEK1, NEK11, NEK3, NEK4, NEK5, NEK6, NEK7, NEK8, NEK9, NELFA, NELFB, NELFCD, NELFE, NEMF, NEMP1, NEMP2, NENF, NET1, NEU3,
NEU4, NEURL1, NEURL2, NEURL3, NEURL4, NEUROD4, NEXN, NF1, NF2, NFASC, NFAT5, NFATC1, NFATC3, NFATC4, NFE2, NFE2L1, NFE2L2, NFE2L3, NFIB, NFIC, NFIL3, NFIX, NFKB1, NFKB2, NFKBIA,
NFKBID, NFKBIE, NFKBIL1, NFKBIZ, NFRKB, NFS1, NFU1, NFX1, NFXL1, NFYA, NFYB, NFYC, NGEF, NGFR, NGLY1, NGRN, NHEJ1, NHERF1, NHLRC1, NHSL1, NHSL3, NIBAN2, NIBAN3, NICN1, NICOL1,
NID1, NIF3L1, NINJ1, NIP7, NIPA1, NIPA2, NIPAL1, NIPBL, NIPSNAP2, NIPSNAP3B, NISCH, NIT1, NKAIN1, NKAIN4, NKAP, NKAPD1, NKIRAS1, NKIRAS2, NKPD1, NKRF, NKTR, NKX6-3, NLE1, NLK, NLRC4,
NLRP1, NLRP12, NLRP14, NLRP6, NLRX1, NME1, NME2, NME3, NME5, NME6, NMNAT1, NMNAT3, NMRAL1, NMRK1, NMT1, NMT2, NMUR1, NNMT, NNT, NOA1, NOB1, NOC2L, NOC3L, NOC4L, NOCT,
NOD1, NOG, NOL10, NOL11, NOL12, NOL3, NOL4, NOL4L, NOL6, NOL7, NOL8, NOL9, NOLC1, NOM1, NOMO1, NOMO2, NOMO3, NONO, NOP14, NOP16, NOP2, NOP53, NOP58, NOP9, NOPCHAP1,
NOS3, NOSIP, NOTCH1, NOTUM, NOXA1, NOXO1, NPAS1, NPAT, NPC1, NPC2, NPDC1, NPEPPS, NPFFR2, NPHP1, NPHP3, NPHS1, NPIPB2, NPL, NPLOC4, NPM1, NPM2, NPM3, NPPB, NPRL2, NPRL3,
NPTX1, NPW, NQO1, NQO2, NR0B2, NR1D1, NR1D2, NR1H2, NR1H3, NR1I2, NR2C1, NR2C2, NR2C2AP, NR2E1, NR2F1, NR2F2, NR2F6, NR3C1, NR4A1, NR4A2, NR4A3, NR6A1, NRAS, NRBF2, NRBP1,
NRBP2, NRDC, NRDE2, NRF1, NRIP1, NRL, NRM, NRN1, NRP1, NRROS, NRSN2, NRXN2, NSA2, NSD1, NSD2, NSD3, NSDHL, NSFL1C, NSG2, NSL1, NSMAF, NSMCE2, NSMCE3, NSMCE4A, NSMF,
NSRP1, NSUN2, NSUN4, NSUN5, NSUN6, NT5C, NT5C3A, NT5C3B, NT5DC1, NT5DC2, NT5M, NTAN1, NTAQ1, NTHL1, NTMT1, NTN3, NTN4, NTPCR, NTRK1, NUB1, NUBP1, NUBP2, NUBPL, NUCB1, NUCB2,
NUCKS1, NUCLEOLIN, NUDC, NUDCD1, NUDCD2, NUDCD3, NUDT1, NUDT13, NUDT16, NUDT16L1, NUDT17, NUDT18, NUDT19, NUDT2, NUDT22, NUDT3, NUDT4, NUDT4B, NUDT5, NUDT6, NUDT7, NUDT8, NUDT9, NUF2, NUFIP1,
NUFIP2, NUMA1, NUMB, NUMBL, NUP107, NUP133, NUP153, NUP155, NUP188, NUP205, NUP210, NUP214, NUP35, NUP37, NUP42, NUP43, NUP50, NUP54, NUP58, NUP62, NUP62CL, NUP85, NUP88, NUP93, NUS1,
NUTF2, NVL, NXF1, NXN, NXPH1, NXPH3, NXT1, NXT2, NYAP1, OAF, OARD1, OAS3, OAT, OAZ1, OAZ2, OAZ3, OBI1, OBSCN-AS1, OBSL1, OCEL1, OCIAD1, OCRL, ODAD1, ODAD3, ODAD4,
ODC1, ODR4, OFD1, OGA, OGDH, OGDHL, OGFOD2, OGFOD3, OGFR, OGT, OLA1, OLFM1, OLFM2, OLFML2B, OMA1, ONECUT1, OPA1, OPA3, OPLAH, OPN3, OPN4, OPRL1, OPRM1, OPTN, OR4K17,
OR51B5, ORAI1, ORAI2, ORC1, ORC2, ORC4, ORC6, ORMDL1, ORMDL2, ORMDL3, OS9, OSBP2, OSBPL11, OSBPL3, OSBPL5, OSBPL6, OSBPL7, OSBPL8, OSBPL9, OSCAR, OSCP1, OSER1, OSGEP, OSGIN2, OSMR,
OSR1, OSR2, OST4, OSTC, OSTF1, OSTM1, OTOP2, OTUB1, OTUB2, OTUD1, OTUD3, OTUD4, OTUD5, OTUD6B, OTUD7A, OTUD7B, OTULIN, OTULINL, OTX1, OVCA2, OXA1L, OXCT1, OXLD1, OXSM, OXSR1,
P2RX4, P2RX6, P3H1, P3H3, P4HA1, P4HA2, P4HB, PA2G4, PAAF1, PAAT, PABIR1, PABIR2, PABIR3, PABPC1, PABPC1L, PABPC4, PABPN1, PACC1, PACRG, PACRGL, PACS1, PACS2, PACSIN1, PACSIN2, PACSIN3,
PADI4, PAF1, PAFAH1B1, PAFAH1B2, PAFAH1B3, PAFAH2, PAG1, PAGE2B, PAGE5, PAICS, PAIP1, PAIP2, PAK1, PAK1IP1, PAK2, PALB2, PALD1, PALLD, PALM, PALM3, PALMD, PALS1, PALS2, PAM16, PAN3,
PANK2, PANK3, PANK4, PANX2, PAOX, PAPLN, PAPOLA, PAPPA2, PAPSS1, PAQR3, PAQR4, PAQR8, PAQR9, PARD6A, PARD6B, PARG, PARK7, PARL, PARM1, PARN, PARP1, PARP10, PARP12, PARP16, PARP2,
PARP3, PARP4, PARP6, PARPBP, PARS2, PARVB, PASK, PATL1, PATZ1, PAX6, PAXBP1, PAXIP1, PAXX, PBDC1, PBK, PBLD, PBRM1, PBX1, PBX2, PBX3, PCBD2, PCBP1, PCBP2, PCBP4, PCCA,
PCCB, PCDH12, PCDH9, PCDHB9, PCDHGB5, PCED1B, PCF11, PCGF1, PCGF2, PCGF3, PCGF5, PCGF6, PCID2, PCIF1, PCK1, PCK2, PCLAF, PCM1, PCMT1, PCMTD1, PCMTD2, PCNA, PCNP, PCNT, PCNX1,
PCNX3, PCNX4, PCOLCE, PCSK1, PCSK4, PCSK6, PCSK7, PCTP, PCYOX1, PCYOX1L, PCYT1A, PDAP1, PDCD1, PDCD10, PDCD11, PDCD2, PDCD2L, PDCD4, PDCD5, PDCD6, PDCD6IP, PDCL3, PDE12, PDE3B, PDE4A,
PDE4C, PDE5A, PDE6D, PDE6G, PDE6H, PDE7A, PDE8A, PDE9A, PDF, PDGFA, PDGFB, PDGFRB, PDHB, PDHX, PDIA4, PDIA5, PDIA6, PDIK1L, PDK1, PDK2, PDK4, PDLIM3, PDLIM5, PDLIM7, PDP1,
PDP2, PDPK1, PDPR, PDRG1, PDS5A, PDS5B, PDSS1, PDSS2, PDXDC1, PDXK, PDXP, PDZD11, PDZD2, PDZD7, PDZD8, PDZD9, PDZK1, PEA15, PEAK1, PEAK3, PEBP4, PECAM1, PECR, PEDS1, PEDS1-UBE2V1,
PEF1, PELI1, PELI2, PELI3, PELP1, PEMT, PEPD, PER1, PER2, PER3, PERP, PES1, PET100, PET117, PEX1, PEX10, PEX11G, PEX12, PEX13, PEX14, PEX16, PEX19, PEX2, PEX26, PEX3,
PEX39, PEX5, PEX6, PEX7, PFAS, PFDN1, PFDN2, PFDN4, PFDN5, PFDN6, PFKFB2, PFKFB3, PFKFB4, PFKL, PFKM, PFKP, PFN1, PFN2, PFN4, PGA3, PGAM1, PGAM5, PGAP1, PGAP3, PGAP6,
PGBD1, PGBD2, PGBD3, PGBD4, PGBD5, PGD, PGGT1B, PGK1, PGLS, PGM2L1, PGM3, PGP, PGPEP1, PGRMC1, PGRMC2, PGS1, PHACTR1, PHACTR2, PHACTR4, PHAF1, PHAX, PHB1, PHB2, PHC2, PHC3,
PHETA1, PHF1, PHF10, PHF11, PHF12, PHF13, PHF14, PHF19, PHF20, PHF20L1, PHF21A, PHF23, PHF3, PHF5A, PHF6, PHF7, PHF8, PHGDH, PHIP, PHKA2, PHKB, PHLDA1, PHLDA3, PHLPP1, PHOSPHO1,
PHOSPHO2, PHPT1, PHRF1, PHTF1, PHTF2, PHYH, PI16, PI4K2A, PI4K2B, PI4KA, PIAS1, PIAS2, PIAS4, PIBF1, PICALM, PICK1, PIDD1, PIERCE1, PIERCE2, PIEZO1, PIEZO2, PIF1, PIGA, PIGB, PIGBOS1,
PIGC, PIGF, PIGG, PIGH, PIGK, PIGL, PIGN, PIGO, PIGP, PIGQ, PIGT, PIGU, PIGV, PIGW, PIGX, PIGZ, PIH1D1, PIH1D2, PIK3AP1, PIK3C2A, PIK3C2B, PIK3CA, PIK3CB, PIK3IP1, PIK3R1,
PIK3R2, PIK3R3, PIK3R4, PIKFYVE, PILRB, PIM1, PIM3, PIMREG, PIN1, PIN4, PINK1, PINX1, PIP4K2A, PIP4K2B, PIP4K2C, PIP4P1, PIP4P2, PIP5K1A, PIP5K1B, PIP5K1C, PIP5KL1, PIPOX, PIR, PISD, PITHD1,
PITPNA, PITPNB, PITPNM1, PITPNM2, PITRM1, PITX1, PITX3, PIWIL4, PJA1, PJA2, PJVK, PKD1, PKD1L2, PKD2L2, PKDCC, PKIB, PKIG, PKM, PKMYT1, PKN1, PKN2, PKN3, PKNOX1, PKNOX2, PKP3,
PKP4, PLA2G12A, PLA2G12B, PLA2G15, PLA2G4B, PLA2G4C, PLA2G6, PLAA, PLAAT1, PLAAT3, PLAAT4, PLAAT5, PLAG1, PLAGL2, PLAU, PLAUR, PLCB1, PLCB2, PLCG1, PLCG2, PLCXD1, PLD2, PLD3, PLD6, PLEC,
PLEKHA1, PLEKHA3, PLEKHA5, PLEKHA8, PLEKHB1, PLEKHB2, PLEKHF2, PLEKHG2, PLEKHG4, PLEKHG5, PLEKHH1, PLEKHH3, PLEKHJ1, PLEKHM1, PLEKHM2, PLEKHM3, PLEKHO2, PLGRKT, PLIN2, PLIN3, PLIN4, PLK1, PLK3, PLK4, PLK5,
PLOD1, PLOD2, PLOD3, PLPBP, PLPP1, PLPP3, PLPP5, PLPPR2, PLPPR3, PLRG1, PLS1, PLSCR1, PLSCR2, PLSCR3, PLXDC1, PLXNA2, PLXNB1, PLXNB3, PLXNC1, PLXND1, PMAIP1, PMEL, PML, PMM2, PMP22,
PMPCA, PMPCB, PMS1, PMS2, PNCK, PNISR, PNKD, PNKP, PNMA8A, PNMA8B, PNMT, PNN, PNO1, PNPLA3, PNPLA4, PNPLA6, PNPLA8, PNPO, PNPT1, PNRC1, PNRC2, POC1A, POC1B, POC5, PODXL,
PODXL2, POFUT1, POFUT2, POFUT3, POFUT4, POGK, POGLUT1, POGLUT2, POGLUT3, POGZ, POLA1, POLA2, POLB, POLD1, POLD3, POLDIP2, POLDIP3, POLE, POLE2, POLE3, POLE4, POLG, POLG2, POLH, POLI,
POLK, POLM, POLN, POLR1A, POLR1B, POLR1C, POLR1D, POLR1F, POLR1G, POLR1H, POLR2A, POLR2B, POLR2C, POLR2D, POLR2E, POLR2F, POLR2H, POLR2I, POLR2J, POLR2J2, POLR2J3, POLR2K, POLR2L, POLR2M, POLR3A,
POLR3B, POLR3C, POLR3D, POLR3E, POLR3F, POLR3G, POLR3H, POLR3K, POLRMT, POM121, POM121C, POMGNT1, POMGNT2, POMK, POMP, POMT1, POMT2, POMZP3, PON2, PON3, POP1, POP4, POP5, POP7, POPDC1,
POR, POT1, POU2AF1, POU2F1, POU2F2, POU3F1, POU3F2, POU4F1, PPA1, PPA2, PPAN, PPARA, PPARGC1B, PPAT, PPCDC, PPCS, PPDPF, PPEF1, PPFIA3, PPFIA4, PPHLN1, PPIA, PPIB, PPIC, PPID,
PPIE, PPIF, PPIH, PPIL2, PPIL3, PPIL4, PPIL6, PPIP5K2, PPL, PPM1A, PPM1D, PPM1F, PPM1G, PPM1H, PPM1K, PPM1M, PPM1N, PPME1, PPOX, PPP1CA, PPP1CB, PPP1CC, PPP1R10, PPP1R11, PPP1R12A,
PPP1R12B, PPP1R12C, PPP1R13B, PPP1R13L, PPP1R14A, PPP1R14B, PPP1R14C, PPP1R15A, PPP1R15B, PPP1R16A, PPP1R18, PPP1R1B, PPP1R2, PPP1R21, PPP1R26, PPP1R35, PPP1R37, PPP1R3C, PPP1R3D, PPP1R3E, PPP1R3F, PPP1R42, PPP1R7, PPP1R8, PPP1R9B,
PPP2CA, PPP2CB, PPP2R1A, PPP2R2A, PPP2R2D, PPP2R3A, PPP2R3B, PPP2R3C, PPP2R5A, PPP2R5B, PPP2R5C, PPP2R5D, PPP2R5E, PPP3CB, PPP3CC, PPP3R1, PPP4C, PPP4R1, PPP4R2, PPP4R3A, PPP4R3B, PPP5C, PPP5D1P, PPP6C, PPP6R1,
PPP6R2, PPP6R3, PPRC1, PPT1, PPTC7, PRADC1, PRAME, PRC1, PRCC, PRDM1, PRDM10, PRDM11, PRDM15, PRDM16, PRDM2, PRDM4, PRDX1, PRDX2, PRDX3, PRDX4, PRDX5, PRDX6, PREB, PRELID2, PRELID3A,
PRELID3B, PREP, PREPL, PREX1, PRH1, PRICKLE1, PRICKLE3, PRICKLE4, PRIM1, PRIM2, PRIMPOL, PRKAA1, PRKAA2, PRKAB1, PRKAB2, PRKACA, PRKACB, PRKAG1, PRKAG2, PRKAR1A, PRKAR2A, PRKAR2B, PRKCA, PRKCD, PRKCE,
PRKCI, PRKCQ, PRKCSH, PRKCZ, PRKD1, PRKD3, PRKDC, PRKN, PRKRA, PRKRIP1, PRLHR, PRMT2, PRMT2IP, PRMT3, PRMT5, PRMT6, PRMT7, PRMT9, PRNP, PROCR, PROKR1, PRORP, PROSER2, PROX1, PRP4K,
PRPF18, PRPF19, PRPF3, PRPF31, PRPF38A, PRPF38B, PRPF39, PRPF4, PRPF40A, PRPF40B, PRPF6, PRPS2, PRPSAP1, PRR11, PRR12, PRR13, PRR14, PRR14L, PRR29, PRR3, PRR4, PRR5, PRR7, PRRC1, PRRC2A,
PRRC2B, PRRC2C, PRRG2, PRRT1, PRRT2, PRSS22, PRSS23, PRSS27, PRSS50, PRSS51, PRTFDC1, PRTG, PRUNE2, PRXL2A, PRXL2B, PRXL2C, PSAP, PSCA, PSD, PSD4, PSEN1, PSEN2, PSENEN, PSIP1, PSKH1,
PSMA1, PSMA2, PSMA3, PSMA4, PSMA6, PSMA7, PSMA8, PSMB1, PSMB3, PSMB5, PSMB6, PSMB7, PSMB9, PSMC1, PSMC2, PSMC3, PSMC3IP, PSMC4, PSMD1, PSMD10, PSMD11, PSMD12, PSMD13, PSMD14, PSMD2,
PSMD3, PSMD5, PSMD6, PSMD7, PSMD8, PSMD9, PSME1, PSME3, PSME3IP1, PSME4, PSMF1, PSMG1, PSMG2, PSMG3, PSMG4, PSPC1, PSPH, PSRC1, PSTK, PSTPIP2, PTAR1, PTBP1, PTBP3, PTCD1, PTCD3,
PTCH1, PTDSS1, PTDSS2, PTEN, PTGER3, PTGES2, PTGES3, PTGES3L, PTGFRN, PTGR2, PTGR3, PTH2, PTHLH, PTK2, PTK2B, PTK6, PTK7, PTMA, PTMS, PTOV1, PTP4A1, PTP4A2, PTP4A3, PTPA, PTPMT1,
PTPN1, PTPN11, PTPN12, PTPN18, PTPN2, PTPN21, PTPN23, PTPN4, PTPN7, PTPRA, PTPRG, PTPRH, PTPRJ, PTPRM, PTPRN, PTPRN2, PTPRS, PTPRU, PTRH1, PTRH2, PTRHD1, PTS, PTTG1, PTTG1IP, PUDP,
PUF60, PUM1, PUM2, PUM3, PURA, PURB, PURG, PUS1, PUS10, PUS3, PUS7L, PUSL1, PVR, PWP1, PWP2, PWWP2A, PWWP2B, PWWP3A, PXDC1, PXK, PXMP2, PXMP4, PXN, PXT1, PXYLP1,
PYCARD, PYCR1, PYCR2, PYCR3, PYGB, PYGL, PYGM, PYGO2, PYM1, PYROXD1, PYROXD2, PYURF, PYY, QARS1, QDPR, QKI, QNG1, QPCTL, QRICH1, QRSL1, QSER1, QSOX1, QSOX2, QTGAL, QTMAN,
QTRT1, QTRT2, R3HCC1, R3HCC1L, R3HDM2, R3HDM4, RAB10, RAB11A, RAB11B, RAB11FIP1, RAB11FIP2, RAB11FIP3, RAB11FIP4, RAB11FIP5, RAB12, RAB13, RAB14, RAB18, RAB1A, RAB1B, RAB20, RAB21, RAB23, RAB26, RAB27A,
RAB29, RAB2A, RAB2B, RAB30, RAB31, RAB32, RAB34, RAB35, RAB36, RAB37, RAB39A, RAB3A, RAB3D, RAB3GAP1, RAB3GAP2, RAB3IL1, RAB3IP, RAB40C, RAB43, RAB4A, RAB4B, RAB5A, RAB5B, RAB5C, RAB5IF,
RAB6A, RAB6B, RAB7A, RAB8A, RAB8B, RAB9A, RABAC1, RABEP1, RABEP2, RABEPK, RABGAP1, RABGAP1L, RABGEF1, RABGGTA, RABGGTB, RABIF, RABL2A, RABL2B, RABL6, RAC1, RAC3, RACGAP1, RACK1, RAD1, RAD17,
RAD18, RAD21, RAD21L1, RAD23A, RAD23B, RAD50, RAD51AP1, RAD51C, RAD52, RAD54B, RAD54L, RAD9A, RAD9B, RADX, RAE1, RAF1, RAG1, RAI14, RALA, RALB, RALBP1, RALGAPA2, RALGAPB, RALGDS, RALGPS1,
RALGPS2, RALY, RAN, RANBP1, RANBP10, RANBP2, RANBP3, RANBP6, RANBP9, RANGRF, RAP1A, RAP1B, RAP1GAP, RAP1GAP2, RAP1GDS1, RAP2A, RAP2B, RAP2C, RAPGEF1, RAPGEF3, RAPGEF6, RAPGEFL1, RAPH1, RARA, RARS1,
RASA1, RASA2, RASAL2, RASD1, RASGEF1C, RASGRF1, RASGRP1, RASIP1, RASL11A, RASL11B, RASSF1, RASSF3, RASSF4, RASSF5, RASSF7, RASSF8, RAVER1, RAVER2, RB1, RB1CC1, RBAK, RBAK-RBAKDN, RBBP4, RBBP5, RBBP6,
RBBP7, RBBP8, RBBP9, RBCK1, RBFA, RBFOX2, RBKS, RBL1, RBL2, RBM10, RBM12, RBM12B, RBM14, RBM15, RBM15B, RBM17, RBM18, RBM19, RBM23, RBM25, RBM26, RBM28, RBM3, RBM33, RBM34,
RBM38, RBM39, RBM4, RBM42, RBM43, RBM45, RBM48, RBM4B, RBM6, RBM7, RBM8A, RBMS1, RBMX, RBMX2, RBMXL1, RBPJ, RBSN, RBX1, RC3H1, RC3H2, RCAN1, RCAN3, RCBTB2, RCC1, RCC1L

Transcription factor: ZNF639 (zinc finger protein 639)
